# GM1 gangliosidosis

Organism: Danio rerio
Source: Alliance of Genome Resources disease annotations
Evidence codes: IEA electronic annotation

A gangliosidosis that is characterized by progressive destruction of nerve cells in the brain and spinal cord and that has material basis in mutations in the gene encoding beta-galactosidase-1 (GLB1) resulting in build up of GM1 ganglioside.

Associated genes (1):
- glb1 (galactosidase, beta 1): implicated via orthology, IEA based on GLB1 (Hsa), Glb1 (Mmu)

Identifier: DOID:3322
Synonyms: Beta-Galactosidase-1 (GLB1) Deficiency; beta galactosidase 1 deficiency; Beta Galactosidase 1 Deficiency Disease; beta Galactosidase Deficiency; Beta Galactosidosis; Deficiencies, GLB1
Parent terms: is a gangliosidosis
Child terms with annotated genes: GM1 gangliosidosis type 3 (1); GM1 gangliosidosis type 2 (1); GM1 gangliosidosis type 1 (1)
